Organism: Homo sapiens
Source: Human Phenotype Ontology gene annotations

Genes with this phenotype in their diseases (1):
- CD3G (CD3 gamma subunit of T-cell receptor complex): combined immunodeficiency due to CD3gamma deficiency (OMIM:615607, 2/2)

Phenotype: Chronic decreased circulating IgG2 concentration
A lasting decrease of immunoglobulin G2 (IgG2) in the blood.
Identifier: HP:0041063
Synonyms: Chronic decreased IgG2 in blood
Parent terms: is a Decreased circulating IgG2 concentration
